# ZNF526 (zinc finger protein 526)

Organism: Homo sapiens
Source: ChEA3 tissue library, liver
Content: genes co-expressed with the factor in samples of this tissue

Co-expressed genes (300):
ZNF574, GRWD1, GNB1L, SLC52A2, TMEM120B, FBXL18, C19orf47, PAK4, PGP, RPUSD1, NUP62, ZBTB45, ASB6, POLD1, HGS, ABCB9, STRN4, AARS2, TOMM40, TRIM65, RPS5, TMEM201, RNF220, KLC2, UBE2S,
ZNF48, BAK1, DVL2, NCDN, TRIM11, MIER2, PUSL1, ZNF74, PAFAH1B3, RUVBL2, CANT1, TUBG1, KNOP1, DPP3, FARSA, GTF3C2, AACS, TONSL, CENPBD2P, PRRT3, RTL10, PDCD2L, TUBA1C, PIF1, ESS2,
C19orf25, CCNF, NLE1, RPL18, SMARCB1, FAM86DP, ZNF213, SAC3D1, HPS6, RUSC1, ZNF283, YDJC, RUNDC1, RAVER1, CENPL, PPP2R1A, DDX39A, TMEM184B, CENPM, CDCA3, ABCC10, ZNF687, CDC20, BYSL, IP6K1,
CDCA8, RPS19, ZNHIT2, BIRC5, MBOAT7, ADISSP, BBC3, XRCC1, PLK1, UBOX5, SLC1A5, EHMT2, TIGD5, ZNF581, ZNF668, NF2, FBXL19, DMWD, PRMT2IP, REEP4, H2AX, NSUN5, CDCA4, ACTL10, MED22,
PKMYT1, TRIM28, BLOC1S3, GINS4, PPP5C, MCRS1, SNRPB, RNF26, TEDC2, JRK, SMG9, ZNF28, SAE1, ZNF468, MRGBP, RECQL4, RALY, GMEB2, PRMT1, KIFC1, MED20, WDR62, RNF216, ZNF500, GINS1,
DNAJC9, PPP2R5D, ST3GAL2, TAF6, CLCN2, ZNF71, TIMM29, RNASEH2A, OIP5, PTGES2, DDA1, NUDT1, KPNA2, NOA1, CEP89, MAST1, RPAP1, DPF2, SNX15, UNC45A, NCLN, POC1A, TRAIP, KPTN, LIMK1,
ATAD3A, SMARCA4, HROB, MAF1, CTDP1, SNX8, NAIF1, DDX49, CASTOR2, CDCA5, FEM1A, PSMG3, MZT2A, CEP250, GTPBP3, AP1B1, HSPBP1, OTUB1, CCDC97, TBL3, DOHH, PPP6R1, CCDC157, DUSP18, DCTN1,
ARL2, MAD2L1, EDC4, RAD51, CEP131, TK1, ISG20L2, SLC25A6, DCUN1D5, HSF1, ZFAT, STK11IP, RAD54L, ZNF696, AKT1S1, CDT1, DTX2, PIAS4, LSM4, SPSB2, CCNQ, MLST8, KIF18B, SUV39H1, RABEP2,
VPS37C, RBM42, PRXL2B, LETM1, MOCS3, TBCB, BCR, TTLL12, RIN1, DTYMK, SHKBP1, RPS11P5, RPLP1, NUP93, CFL1, MAP2K2, AP2A1, RPS10, ZNF321P, SLC10A3, VPS18, BRMS1, XXYLT1, ABCF2, TUBGCP2,
VPS72, RPTOR, RHNO1, KATNB1, CHMP1A, ADAT3, CENPA, ZNF646, POLR1G, NDE1, NME2, AURKA, CCDC142, HAGHL, BOP1, ZSCAN25, FRMD8, CLIC1, RAB1B, EXOSC3, ZDHHC24, SMARCD1, GOLGA2P10, C6orf132, SNRNP40,
GTF3C5, EGLN2, TUBB4B, HIF1AN, WRAP73, MEAK7, ACBD6, PIGS, PA2G4, SEMA4F, EMC8, DFFA, PRPF31, CCDC137, MYG1, SLC61A1, MRTFA, SLC39A3, DEDD2, CLTA, SPNS1, KLHL18, SLC25A51, GTF2F1, WDR5,
TNIP2, CASKIN1, KTI12, NUP37, MCM5, TMEM191C, SURF6, SLCO4A1, PYCR1, G6PC3, LIG1, ZNF319, IMPDH1, SPC24, GTSE1, HCFC1, DHX37, APC2, UBE2T, RRP9, ATP13A2, BORCS6, ANKRD27, ZNF580, CCT7
